microRNA set: NONMMUG026980
Species: Mus musculus
Database: miEAA, NPInter mature

microRNAs (3):
- mmu-miR-218-5p
- mmu-miR-488-3p
- mmu-miR-7002-3p
